Organism: Homo sapiens
Source: miEAA, GO Annotations indirect mature

microRNAs (57):
- hsa-let-7b-5p
- hsa-miR-1-3p
- hsa-miR-100-5p
- hsa-miR-125b-2-3p
- hsa-miR-128-3p
- hsa-miR-1296-5p
- hsa-miR-1301-3p
- hsa-miR-16-5p
- hsa-miR-18a-5p
- hsa-miR-18b-5p
- hsa-miR-1915-3p
- hsa-miR-196a-5p
- hsa-miR-222-3p
- hsa-miR-2355-5p
- hsa-miR-26b-5p
- hsa-miR-28-5p
- hsa-miR-296-3p
- hsa-miR-3125
- hsa-miR-3139
- hsa-miR-3185
- hsa-miR-3199
- hsa-miR-361-3p
- hsa-miR-361-5p
- hsa-miR-3613-3p
- hsa-miR-3617-5p
- hsa-miR-365a-5p
- hsa-miR-365b-5p
- hsa-miR-383-5p
- hsa-miR-3916
- hsa-miR-4279
- hsa-miR-4433a-3p
- hsa-miR-4457
- hsa-miR-4487
- hsa-miR-4726-3p
- hsa-miR-4735-3p
- hsa-miR-4768-3p
- hsa-miR-4772-5p
- hsa-miR-4777-3p
- hsa-miR-498-5p
- hsa-miR-513b-5p
- hsa-miR-548aa
- hsa-miR-548ac
- hsa-miR-548ap-3p
- hsa-miR-548bb-3p
- hsa-miR-548d-3p
- hsa-miR-548h-3p
- hsa-miR-548t-3p
- hsa-miR-548z
- hsa-miR-641
- hsa-miR-665
- hsa-miR-6764-5p
- hsa-miR-6778-3p
- hsa-miR-6840-3p
- hsa-miR-6859-5p
- hsa-miR-708-5p
- hsa-miR-8052
- hsa-miR-935

microRNA set: positive regulation of protein K63-linked deubiquitination (GO:1903006)
